Organism: Homo sapiens
Source: CellMarker 2.0
Tissue: Lymph node
Condition: Hodgkin Lymphoma

Marker genes (3):
- GZMA (granzyme A): experiment (PMID 31857391)
- GZMK (granzyme K): experiment (PMID 31857391)
- GNLY (granulysin): experiment (PMID 31857391)

Cell type: Cytotoxic T cell, Lymph node, Hodgkin Lymphoma
Cell Ontology: CL:0000910
Papers: Single-Cell Transcriptome Analysis Reveals Disease-Defining T-cell Subsets in the Tumor Microenvironment of Classic Hodgkin Lymphoma. Cancer discovery 2019 (PMID 31857391)
